# 5'-(N(7)-methyl 5'-triphosphoguanosine)-[mRNA] diphosphatase activity

Organism: Rattus norvegicus
Source: Gene Ontology annotations
Aspect: molecular function
Evidence codes: IEA electronic annotation; ISO sequence orthology; ISS sequence or structural similarity

Catalysis of the reaction: a 5'-end (N2,N2,N7-trimethyl 5'-triphosphoguanosine)-ribonucleoside in mRNA + H2O = a 5'-end diphospho-ribonucleoside in mRNA + 2 H+ + N7-methyl-GMP. Can also use (N7-methyl 5'-triphosphoguanosine)-ribonucleoside in mRNA as a substrate.

Genes annotated directly (2):
- Dcps (decapping enzyme, scavenger): enables, IEA; ISS; ISO
- Nudt3 (nudix hydrolase 3): enables, IEA; ISS; ISO

Identifier: GO:0140932
Synonyms: m(7)GpppN m(7)GMP phosphohydrolase activity; m(7)GpppX diphosphatase activity; m(7)GpppX pyrophosphatase activity
Parent terms: is a pyrophosphatase activity
